# Ganglioside GM3 (d18:0/26:1(17Z))

Organism: Homo sapiens
Source: Harmonizome dataset HMDB Metabolites of Enzymes
Set type: metabolite
Association: protein-metabolite associations by manual literature curation
Measurement: association by literature curation

Genes (39):
B3GALT5, B3GNT5, CD1A, CD1B, CD1C, CD1D, CD1E, CPTP, GBA2, GBGT1, GLTP, GLTPD2, GM2A, GPAA1, LBP, NPC2, PIGA, PIGB, PIGC, PIGF, PIGG, PIGH, PIGK, PIGL, PIGM,
PIGN, PIGO, PIGP, PIGQ, PIGS, PIGT, PIGU, PIGV, PIGW, PIGX, PIGY, PIGZ, PLEKHA8, PLEKHA8P1

Link: http://www.hmdb.ca/metabolites/HMDB11927
